# BIOCARTA_HBX_PATHWAY

Organism: Mus musculus
Source: MSigDB 2026.2.Mm, BioCarta pathways

Calcium Signaling by HBx of Hepatitis B virus

Members (7):
- Sos1 (SOS Ras/Rac guanine nucleotide exchange factor 1)
- Creb1 (cAMP responsive element binding protein 1)
- Grb2 (growth factor receptor bound protein 2)
- Lamtor5 (late endosomal/lysosomal adaptor, MAPK and MTOR activator 5)
- Hras (Hras proto-oncogene, GTPase)
- Ptk2b (PTK2 protein tyrosine kinase 2 beta)
- Shc1 (src homology 2 domain-containing transforming protein C1)
